# ZNF232 (zinc finger protein 232)

Organism: Homo sapiens
Source: ChEA3 tissue library, other lower GI
Content: genes co-expressed with the factor in samples of this tissue

Co-expressed genes (300):
DGUOK, TZMP1, NUTF2, POLR2G, NUDT1, TMEM256, NOB1, POLR1H, POP5, NDUFAF2, SF3B6, HDDC2, MRPL40, RPL39L, NME1, MRPS6, MYG1, ATOX1, MRPL36, RP11-195F19.5, MDP1, DYRK4, DCTN3, LSM2, POLR2F,
COPS9, TOMM5, DNAJC19, LAMTOR4, EXOSC7, MRPL17, RWDD1, TMSB4XP4, PAM16, NPM3, PTRH2, NDUFA8, ELOF1, NDUFB6, RBM4, STX8, MRPL22, MTX1, DMAC1, NHP2, TRAPPC2L, ALKBH2, SNRPE, COMMD6, NIFK,
TMEM14A, COMMD1, ISOC2, NUDT5, PSMB5, BACC1, NBDY, NSMCE1, METTL1, TIMM9, SNRPD2, THYN1, HCFC1R1, SUMO2, TOMM6, EXOSC1, SNRPC, AARSD1, LSM1, RPL26L1, LSM3, RP11-196G11.1, CKLF, TMEM11, UXT,
TIMM8B, CFAP20, ERCC1, MRPS18C, SELENOH, CHCHD5, NTMT1, PRDX4, PHF5A, CUTA, MKKS, WDR83OS, ATP5MC1, RPS15A, DHRS4, RP11-977G19.10, AC027612.6, RPP25L, PEMT, RPL30, COMMD3-BMI1, MICOS10, AC012314.1, AC012314.2, AC012314.3,
AC012314.4, AC012314.5, AC012314.6, ATP5PO, BAD, LSM7, SNRPB2, IFI27L2, PTRHD1, USE1, NUBP2, PPIH, BCL2L12, PIN1, MRPL51, GET3, UBXN1, MRPS14, RBMX2, SEC61B, MRPL43, MRPL24, CCDC51, ANAPC10, COA4,
RP11-108M9.5, UQCC2, CTC-487M23.8, TIMM13, TOMM7, SNRPF, NTHL1, MED27, RCC1, MRPS11, NUDT2, WHR1, TMEM18, PYM1, GSTM5, EEF1AKMT1, NDUFS4, ESS2, LAMTOR1, C12orf57, RPL35A, AP2S1, GTF2A2, AAMDC, RABGGTA,
ACOT13, MAGOH, RPS13, MED11, SNRPD1, MRPL11, PSMB3, SPCS1, AIMP2, COA6, RPL22L1, SUPT4H1, PNKD, CUEDC2, SNHG32, ANAPC11, WASHC3, TRAPPC1, UROD, MRPL53, MRPL18, APRT, FMC1, RPS10, MRPL48,
SWI5, PRDX6, LSM10, UQCRH, FABP5, ATP6V1F, NDUFAF3, NDUFA12, GRPEL1, RANGRF, FUNDC2, LSM6, CBY1, RPS21, MRPS24, CWC15, CCDC86, MRPL27, DHPS, C14orf119, UQCC3, GABARAP, TMEM177, CMC4, LENG1,
PSMB7, FKBP11, NGDN, CDK5, EIF4EBP3, BEX3, ATRAID, HSD17B10, FIS1, NDUFB2, NEDD8, PIN4, COX16, COX7A1, NDUFB11, PSMA2, THAP7, EMC6, THAP3, GPX7, CCDC167, MPV17, TMEM35B, LYRM4, CHCHD1,
ATP5PF, MYL6B, MRPL44, RBX1, FIBP, COX8A, TMED1, UBL7, PARK7, STOML2, ZMAT5, RBP1, MRPL16, RPS29, CZIB, NSA2, BOLA2, MED31, ITGAE, RPL41, RPLP2, RPS23, RPP21, TXN, DAD1,
BOLA2B, DPM3, TMEM256-PLSCR3, DRG1, NXT1, ATP5MJ, ING4, PAGE4, ZNF593, NPRL2, TAF11, NDUFA6, NME2, NDUFA11, BUD31, DDAH2, DDX50, NUDT22, SNRPB, YBEY, SNRPD3, SMIM20, CCDC124, PFDN5, SNRPG,
CTC-281F24.2, PDCL3, DRAP1, MRPL15, PSMB1, MANBAL, DPM2, POP7, C18ORF21, COX6C, CMSS1, HAX1, SNU13, NDUFB8, SSBP1, CCDC28B, DNAJC4, RNF7, RTRAF, EMC7, RPL32, UQCC5, SCAND1, MRPL2, RP11-79P5.10
